Organism: Rattus norvegicus
Source: Rat Genome Database, Mammalian Phenotype annotations

Genes whose perturbation gives this phenotype (1):
- Fmr1 (fragile X messenger ribonucleoprotein 1): PMID:27465362

Phenotype: abnormal visual evoked potential
anomaly in the electroencephalographic pattern recorded from the occipital area generated in response to retinal stimulation such as flashing lights or inverting a contrasting image; may be used to evaluate optic nerve damage or visual perception
Identifier: MP:0010748
Synonyms: abnormal vision evoked potentials; abnormal visual evoked response; abnormal visually evoked potential
Parent terms: is a abnormal eye electrophysiology
